# Chromosome 6

Organism: Gallus gallus
Source: miEAA, miRBase Chromosomes precursor

microRNAs (17):
- gga-mir-1590
- gga-mir-146b
- gga-mir-6577
- gga-mir-1726
- gga-mir-1815
- gga-mir-107
- gga-mir-202
- gga-mir-6694
- gga-mir-6657
- gga-mir-1772
- gga-mir-1579
- gga-mir-1624
- gga-mir-7472
- gga-mir-12280
- gga-mir-6604
- gga-mir-1674
- gga-mir-3537
